Curated Gene Ontology annotations of one organism
Evidence codes: EXP inferred from experiment; ISS sequence or structural similarity

L-amino-acid oxidase activity (molecular function, GO:0001716)
- P0DMG8 (L-amino-acid oxidase Bco23): enables, ISS

extracellular region (cellular component, GO:0005576)
- P0DMG8: located in, EXP PMID:18760386
- P0DKZ6 (Bradykinin-potentiating peptide 13a): located in, EXP PMID:22869554
- P31988 (Disintegrin cotiarin): located in, EXP PMID:8419314; located in, EXP PMID:18760386
- P0DMG7 (Venom nerve growth factor Bco12): located in, EXP PMID:18760386

Organism: Bothrops cotiara
